# hepatoblast

Organism: Danio rerio
Source: Alliance of Genome Resources curated wild-type expression
Aspect: zebrafish anatomy

Multi fate stem cell that gives rise to both hepatocytes and cholangiocytes as descendants.

Genes expressed here (3):
- hhex (hematopoietically expressed homeobox): (Pharyngula:Prim-15, RNA in situ) PMID:22313811; (Pharyngula:Prim-15, RNA in situ) PMID:26511037; 13 more
- prox1a (prospero homeobox 1a): (Hatching:Long-pec, RNA in situ) PMID:26511037; (Hatching:Long-pec, RNA in situ) PMID:28531199; 15 more
- efnb1 (ephrin B1): (Pharyngula:Prim-15, immunohistochemistry) PMID:27825440

Identifier: ZFA:0009398
Parent terms: is a anatomical entity; is a multi fate stem cell
